Relations of Homo sapiens RPS6KB1 in MSigDB transcription factor motif sets, through Pathway Commons

RPS6KB1 has its expression controlled by FOXA1; FOXD3; FOXF2; FOXI1; FOXJ1; FOXJ2; FOXO4; FOXQ1; GATA1; GFI1; IL10; IRF7; LMO2; MECOM; MEIS1; NR6A1; OR5I1; PAX2; POU2F1; REPIN1; SP1; TCF3; TFAP4; TGIF1; ZEB1.